Organism: Drosophila melanogaster
Source: Alliance of Genome Resources curated wild-type expression

Genes expressed here (25):
- Wnt4 (Wnt oncogene analog 4): (adult stage, immunohistochemistry) PMID:11970894
- Sox100B (Sox100B): (adult stage, immunohistochemistry) PMID:19339815
- boi (brother of ihog): (adult stage, immunohistochemistry) PMID:21098113; (oogenesis, immunohistochemistry) PMID:21098113
- wg (wingless): (adult stage, immunohistochemistry) PMID:12783796
- htl (heartless): (prepupal stage P3, in situ reporter) PMID:25958090; (prepupal stage P1, in situ reporter) PMID:25958090; 5 more
- en (engrailed): (oogenesis, immunohistochemistry) PMID:22509132; (oogenesis, immunohistochemistry) PMID:19793889; 1 more
- Lmx1a (LIM homeobox transcription factor 1 alpha): (wandering third instar larval stage, in situ reporter) PMID:29615466; (adult stage, in situ reporter) PMID:29615466; 1 more
- bab1 (bric a brac 1): (oogenesis, in situ reporter) PMID:17320391; (oogenesis, in situ reporter) PMID:19793889; 6 more
- dally (division abnormally delayed): (oogenesis, in situ reporter) PMID:19793889
- Lasp (lasp): (oogenesis, immunohistochemistry) PMID:19036801
- piwi (P-element induced wimpy testis): (adult stage, RNA in situ) PMID:9851978; (oogenesis, RNA in situ) PMID:9851978
- mir-310 (mir-310 stem loop): (adult stage, in situ reporter) PMID:26801178
- hh (hedgehog): (oogenesis, in situ reporter) PMID:9598333; (adult stage, RNA in situ) PMID:24131631; 4 more
- Notum (notum): (adult stage, in situ reporter) PMID:24131631
- cora (coracle): (oogenesis, immunohistochemistry) PMID:9012516
- how (held out wings): (oogenesis, immunohistochemistry) PMID:22163028
- LamC (Lamin C): (adult stage, immunohistochemistry) PMID:12783796
- Tm1 (Tropomyosin 1): (adult stage, immunohistochemistry) PMID:27396338; (adult stage, in situ reporter) PMID:27396338; 2 more
- RanBPM (Ran-binding protein M): (oogenesis, immunohistochemistry) PMID:18762575
- ptc (patched): (adult stage, in situ reporter) PMID:25680813
- dpp (decapentaplegic): (oogenesis, in situ reporter) PMID:18267001; (adult stage, RNA in situ) PMID:26504174
- gbb (glass bottom boat): (adult stage, RT-PCR) PMID:14973291
- upd1 (unpaired 1): (adult stage, immunohistochemistry) PMID:23093424
- Capr (Caprin): (adult stage, immunohistochemistry) PMID:22493746
- Drat (Death resistor Adh domain containing target): (adult stage, in situ reporter) PMID:22252300

Structure: germarium cap cell
Somatic cell found posterior to the terminal filament. There is a group of 2-6 cells which are usually positioned asymmetrically on one side of the germarium tip, capping the underlying germ line stem cells.
Identifier: FBbt:00004868
Parent terms: is a somatic cell of ovariole; part of germarium region 1
